Yolk Sac 1 Matcovitch-Natan Et Al. 2016
Homo sapiens, Enrichr library MAGNET 2023

Set type: genes differentially expressed in disease samples or models against controls
Resource: https://magnet-winterlab.herokuapp.com/

Genes (313):
ACP5, ACTB, ACTR3, ADAM9, AGTRAP, AHNAK, AKR1A1, ALDH2, ALDH7A1, ALKBH5, ALOX5AP, AMDHD2, ANXA2, ANXA5, AOAH, AP1B1, AP2A2, AP2M1, AP2S1, ARHGAP10, ARHGAP19, ARHGAP23, ARPC1B, ARPC3, ATF3,
ATP6V0D1, ATP6V0E1, ATP6V1A, ATP6V1B2, ATP6V1E1, ATP6V1F, ATP6V1G1, ATP6V1H, B4GALT5, BCL10, BCL3, BEND4, BIN3, BLVRB, BRK1, BST2, C1QTNF6, C2, CALM2, CAMK2A, CAPN2, CAPZA1, CARHSP1, CCDC86, CCL2,
CCL4, CCL7, CCNG1, CD200R1, CD28, CD302, CD36, CD44, CDKN1A, CELA1, CFB, CHMP4B, CLEC10A, CLIC4, CLTA, CLTC, CNDP2, COA5, COLEC12, COMMD10, CORO2B, COX14, CSTB, CTSB, CTSC,
CYB5R3, CYBA, CYBB, CYP27A1, DAB2, DAP, DCLRE1C, DEGS1, DHRS1, DNAJC13, DNASE1L1, DNASE1L3, DOK2, DPYSL2, DSE, DUSP22, EDF1, EDNRB, EHD1, EHD4, EIF4EBP1, ELOVL6, EPS15, EPS8, EPSTI1,
F13A1, FABP5, FADD, FAM89B, FCGRT, FHL3, FOLR2, GABARAP, GALC, GAMT, GAPDH, GAS7, GBP7, GCLM, GIPC1, GLRX, GNB1, GNG12, GNG2, GNPDA1, GPRC5C, GPX3, GSTM1, GYPC, HGSNAT,
HIP1, HLX, HMGCL, HMOX1, HPRT1, HSBP1, HSDL2, HTATIP2, IDH1, IER5L, IFIT3, IFITM2, IFITM3, IGF1, IGF2, IGFBP4, IGSF6, IL2RG, IQGAP1, IQGAP2, ISG15, ITSN1, KANK2, KCNAB2, KLF2,
LAMTOR1, LAMTOR5, LGALS1, LGALS3BP, LGALS9, LHPP, LITAF, LPL, LRP6, LRRC58, LSM10, LYVE1, MAF, MAPKAPK2, MARCKSL1, MCOLN2, MEA1, MED10, MPP1, MRC1, MRPL27, MS4A7, MSR1, MSRB1, MTSS1,
MYO5A, NABP1, NAMPT, NCOA4, NECAP1, NECAP2, NFXL1, NKIRAS2, NME4, NPL, NPR1, NT5DC2, NUDT9, NUPR1, NXN, OAS2, OGFR, OST4, OSTF1, PAIP1, PDCD6IP, PDXK, PEPD, PF4, PFN1,
PITPNA, PLA2G7, PLAU, PLEC, PLIN2, PLIN3, PLXNC1, PLXND1, PMAIP1, PPP4C, PRDX5, PRG4, PSMB1, PSMB7, PSME1, PSTPIP1, PTBP3, RAB11A, RAB11FIP5, RAB13, RAB3D, RAB5C, RAB8B, RAC2, RAP1B,
RAP2B, RAP2C, RAPH1, RBFA, RBFOX3, RBPJ, REPS2, RGL1, RHOC, RILPL2, RNASEL, RTP4, S100A1, S100A10, S1PR2, SAMD4A, SAMHD1, SASH1, SBDS, SDC3, SDC4, SDCBP, SDHC, SEMA4B, SERF2,
SERP1, SESN1, SGK3, SH3BGRL, SH3BGRL3, SH3BP5, SH3GL1, SLC17A5, SLC25A10, SLC25A24, SLC26A11, SLC31A1, SLC39A1, SLC48A1, SMAGP, SMDT1, SND1, SNX2, SNX3, SNX5, SNX6, SORD, SPG21, SPP1, SRP14,
ST3GAL1, STAB1, STARD8, STOM, SZRD1, TBC1D4, TFEC, TGFBI, TIMD4, TM2D2, TMBIM1, TMCC2, TMEM106A, TMEM192, TMEM256, TMEM9B, TRAPPC4, TRIAP1, TRIM25, TRMT112, TSPO, TTYH2, TUBB6, TWF1, TXNDC17,
UBE2M, VAC14, VAMP3, VAV3, VIM, VPS26A, VPS29, VTA1, WWP1, XRN2, YWHAG, ZNHIT1, ZYX
